Laurin-Sandrow syndrome
Xenopus laevis, Alliance of Genome Resources disease annotations

A dysostosis characterized by polysyndactyly of hands and/or feet, mirror image duplication of the feet, nasal defects, and loss of identity between fibula and tibia that has material basis in heterozygous inheritance of small (less than 80kb) duplications in a SHH regulatory element located in intron 5 of the LMBR1 gene on chromosome 7q36.3.

Identifier: DOID:0111350
Synonyms: duplication of fibula and ulna with absence of tibia and radius; fibula ulna duplication, tibia radius absence; Laurin-Sandrow syndrome, segmental; LSS; miccor hands and feet with nasal defects; MIP
Parent terms: is a autosomal dominant disease; is a dysostosis; is a syndrome; is a Congenital Foot Deformities; is a Ectromelia; is a Congenital Hand Deformities; is a Multiple Abnormalities
Evidence codes: IEA electronic annotation

Associated genes (1):
- lmbr1.L (limb development membrane protein 1 L homeolog): implicated via orthology, IEA based on LMBR1 (Hsa)
